Set: hsa-miR-4701-3p
Species: Homo sapiens
Database: Harmonizome dataset TargetScan Predicted Conserved microRNA Targets
Link: http://www.targetscan.org/cgi-bin/targetscan/vert_70/targetscan.cgi?mirg=hsa-miR-4701-3p
Set type: microRNA
Association: target gene-microRNA associations predicted using conserved miRNA seed sequences
Measurement: association by computational motif search

Genes (118):
- OCM (oncomodulin)
- OCM2 (oncomodulin 2)
- MBNL2 (muscleblind like splicing regulator 2)
- QKI (QKI, KH domain containing RNA binding)
- MYB (MYB proto-oncogene, transcription factor)
- DNAJC14 (DnaJ heat shock protein family (Hsp40) member C14)
- CRNKL1 (crooked neck pre-mRNA splicing factor 1)
- RLF (RLF zinc finger)
- MAL (mal, T cell differentiation protein (MAL blood group))
- GEMIN5 (gem nuclear organelle associated protein 5)
- TCEANC2 (transcription elongation factor A N-terminal and central domain containing 2)
- DRP2 (dystrophin related protein 2)
- LHFPL4 (LHFPL tetraspan subfamily member 4)
- PSMA5 (proteasome 20S subunit alpha 5)
- ARID1B (AT-rich interaction domain 1B)
- KLHL18 (kelch like family member 18)
- FLI1 (Fli-1 proto-oncogene, ETS transcription factor)
- FNDC5 (fibronectin type III domain containing 5)
- TXLNA (taxilin alpha)
- EIF2S1 (eukaryotic translation initiation factor 2 subunit alpha)
- ORMDL2 (ORMDL sphingolipid biosynthesis regulator 2)
- SEPTIN6 (septin 6)
- HDAC4 (histone deacetylase 4)
- ADCYAP1 (adenylate cyclase activating polypeptide 1)
- FGFR1 (fibroblast growth factor receptor 1)
- SPOCK2 (SPARC (osteonectin), cwcv and kazal like domains proteoglycan 2)
- TET1 (tet methylcytosine dioxygenase 1)
- NDUFC2 (NADH:ubiquinone oxidoreductase subunit C2)
- ZSWIM6 (zinc finger SWIM-type containing 6)
- SF1 (splicing factor 1)
- GABBR2 (gamma-aminobutyric acid type B receptor subunit 2)
- SMG5 (SMG5 nonsense mediated mRNA decay factor)
- SYNC (syncoilin, intermediate filament protein)
- PHC3 (polyhomeotic homolog 3)
- FMO2 (flavin containing dimethylaniline monoxygenase 2)
- MED14 (mediator complex subunit 14)
- TCEAL3 (transcription elongation factor A like 3)
- TCEAL5 (transcription elongation factor A like 5)
- SMURF1 (SMAD specific E3 ubiquitin protein ligase 1)
- HDGF (heparin binding growth factor)
- BACE1 (beta-secretase 1)
- PKIA (cAMP-dependent protein kinase inhibitor alpha)
- SKIDA1 (SKI/DACH domain containing 1)
- KALRN (kalirin RhoGEF kinase)
- GPR173 (G protein-coupled receptor 173)
- PEG3 (paternally expressed 3)
- MEF2D (myocyte enhancer factor 2D)
- RNLS (renalase, FAD dependent amine oxidase)
- SESN2 (sestrin 2)
- SHROOM4 (shroom family member 4)
- USP53 (ubiquitin specific peptidase 53)
- TNPO3 (transportin 3)
- NUAK1 (NUAK family kinase 1)
- PPIL6 (peptidylprolyl isomerase like 6)
- FGF12 (fibroblast growth factor 12)
- GIGYF1 (GRB10 interacting GYF protein 1)
- CERS2 (ceramide synthase 2)
- PPP3R1 (protein phosphatase 3 regulatory subunit B, alpha)
- AHDC1 (AT-hook DNA binding motif containing 1)
- EEF1AKMT2 (EEF1A lysine methyltransferase 2)
- RTKN2 (rhotekin 2)
- PGCKA1 (PDCD10 and GCKIII kinases associated 1)
- NRK (Nik related kinase)
- SMPD3 (sphingomyelin phosphodiesterase 3)
- OSBPL3 (oxysterol binding protein like 3)
- ITGAV (integrin subunit alpha V)
- DNAJB12 (DnaJ heat shock protein family (Hsp40) member B12)
- ISL2 (ISL LIM homeobox 2)
- BAZ2B (bromodomain adjacent to zinc finger domain 2B)
- CHMP7 (charged multivesicular body protein 7)
- IRGC (immunity related GTPase cinema)
- ZNF662 (zinc finger protein 662)
- RNASE13 (ribonuclease A family member 13 (inactive))
- PTPRD (protein tyrosine phosphatase receptor type D)
- ATXN1L (ataxin 1 like)
- PAPPA (pappalysin 1)
- ITCH (itchy E3 ubiquitin protein ligase)
- TFE3 (transcription factor binding to IGHM enhancer 3)
- VPS26B (VPS26 retromer complex component B)
- PCLO (piccolo presynaptic cytomatrix protein)
- HNRNPU (heterogeneous nuclear ribonucleoprotein U)
- TOX (thymocyte selection associated high mobility group box)
- TAL1 (TAL bHLH transcription factor 1, erythroid differentiation factor)
- FBXW11 (F-box and WD repeat domain containing 11)
- IFFO2 (intermediate filament family orphan 2)
- ARHGEF12 (Rho guanine nucleotide exchange factor 12)
- ATP1B2 (ATPase Na+/K+ transporting subunit beta 2)
- BLTP3A (bridge-like lipid transfer protein family member 3A)
- AP5B1 (adaptor related protein complex 5 subunit beta 1)
- SLC24A2 (solute carrier family 24 member 2)
- CLCN5 (Cl-/H+ antiporter 5)
- SCNN1A (sodium channel epithelial 1 subunit alpha)
- TMEM231 (transmembrane protein 231)
- RGS16 (regulator of G protein signaling 16)
- PLAG1 (PLAG1 zinc finger)
- BAHD1 (bromo adjacent homology domain containing 1)
- KLK10 (kallikrein related peptidase 10)
- IQSEC2 (IQ motif and Sec7 domain ArfGEF 2)
- CORO2B (coronin 2B)
- BSDC1 (BSD domain containing 1)
- SYVN1 (synoviolin 1)
- OGDH (oxoglutarate dehydrogenase)
- TLN2 (talin 2)
- HLF (HLF transcription factor, PAR bZIP family member)
- ABLIM1 (actin binding LIM protein 1)
- PAK6 (p21 (RAC1) activated kinase 6)
- USF3 (upstream transcription factor family member 3)
- RBFOX2 (RNA binding fox-1 homolog 2)
- KIAA1549L (KIAA1549 like)
- LSAMP (limbic system associated membrane protein)
- ELFN2 (extracellular leucine rich repeat and fibronectin type III domain containing 2)
- GPR26 (G protein-coupled receptor 26)
- TMEM178B (transmembrane protein 178B)
- AFF2 (ALF transcription elongation factor 2)
- SH3TC2 (SH3 domain and tetratricopeptide repeats 2)
- SCRT2 (scratch family transcriptional repressor 2)
- BEND4 (BEN domain containing 4)
- MLLT6 (MLLT6, PHD finger containing)
